Organism: Homo sapiens
Source: DGIdb

Targets (15):
- HPGD (15-hydroxyprostaglandin dehydrogenase): DTC
- CYP3A4 (cytochrome P450 family 3 subfamily A member 4): DTC
- MAPT (microtubule associated protein tau): DTC
- USP2 (ubiquitin specific peptidase 2): DTC
- HSD17B10 (hydroxysteroid 17-beta dehydrogenase 10): DTC
- ALOX15 (arachidonate 15-lipoxygenase): DTC
- RECQL (RecQ like helicase): DTC
- USP1 (ubiquitin specific peptidase 1): DTC
- TP53 (tumor protein p53): DTC
- MAPK1 (mitogen-activated protein kinase 1): DTC
- KDM4E (lysine demethylase 4E): DTC
- THRB (thyroid hormone receptor beta): DTC
- BRCA1 (BRCA1 DNA repair associated): DTC
- POLK (DNA polymerase kappa): DTC
- APEX1 (apurinic/apyrimidinic endodeoxyribonuclease 1): DTC

Compound: QUINALIZARIN
